positive regulation of cyclase activity
Homo sapiens, miEAA, miRPathDB GO Biological process mature

microRNAs (2):
- hsa-miR-27a-3p
- hsa-miR-200c-3p
